Organism: Mus musculus
Source: miEAA, GO Annotations indirect mature

microRNAs (11):
mmu-miR-1187, mmu-miR-1903, mmu-miR-3470b, mmu-miR-466a-5p, mmu-miR-466d-5p, mmu-miR-466e-5p, mmu-miR-466i-5p, mmu-miR-466k, mmu-miR-466l-5p, mmu-miR-466p-5p, mmu-miR-677-5p

microRNA set: morphogen activity (GO:0016015)
